# leukotriene D4 catabolic process

Organism: Rattus norvegicus
Source: Gene Ontology annotations
Aspect: biological process
Evidence codes: IEA electronic annotation; ISO sequence orthology; ISS sequence or structural similarity

The chemical reactions and pathways resulting in the breakdown of leukotriene D4.

Genes annotated directly (2):
- Dpep1 (dipeptidase 1): involved in, ISS; IEA; ISO
- Dpep2 (dipeptidase 2): involved in, ISS; IEA; ISO

Identifier: GO:1901749
Synonyms: leukotriene D4 breakdown; leukotriene D4 catabolism; leukotriene D4 degradation
Parent terms: is a leukotriene catabolic process; is a sulfur compound catabolic process; is a icosanoid catabolic process
